KLF6 (KLF transcription factor 6) (part 2 of 4)
Homo sapiens, TFLink, small- and large-scale evidence

Targets, continued:
MT-ND4, TANC1, FLRT2, CLDN5, PNP, CTPS2, PBX2, HSPB9, PSMC3, GALNT10, FEM1B, CEP89, ING4, CHTOP, KRT19, NMUR1, CAD, HOMER1, GPR37, NDUFA11, RPAP2, IGFBP7, AGPAT2, RCC2, ABHD18,
BCCIP, CLOCK, PNISR, ACTL6A, DBP, FAM220A, PHYHIP, TSR2, EYA3, ZNF625-ZNF20, SLC39A10, GSTK1, GATC, RPL37, FCHSD2, SMARCC2, MIPOL1, RBM22, SIGMAR1, ZNF420, ADAP2, STXBP5, SKAP2, NBPF19, MTMR3,
HSD11B2, AEN, SLC25A42, ODF2L, NR2C2AP, BLM, EYA4, SIRAL1, PKHD1, DHCR7, C9, FZD8, ADCK2, TK2, FITM2, LGMN, PTK6, PARP10, TCF7, STPG2, DGKZ, TMEM106B, PNKP, ITPKC, RIBC1,
TAF12, CCNF, TCP11L1, GRN, FLYWCH2, ADGRA3, SNX29, SCN2A, TFAP2C, SLC5A2, TEKT3, CCDC97, DAPK2, NDUFB3, LAMA2, TPST1, PCDHAC2, SERINC5, ERO1A, PPRC1, WRN, TMEM248, C1GALT1C1, FDPS, ZNF681,
MTCH1, DENND2D, GTF2IRD1, H2AC18, GDPD1, PANX2, PPP2R2A, HEY2, SLC30A1, EGFR, MTBP, IPO7, LAT, RESF1, THOC5, CTNS, BAG5, CLPTM1L, LCLAT1, KRR1, PUS7, SLK, MANEA, TRAPPC6A, ARMH3,
VAC14, FAF2, PEX5L, NPTN, SLC12A7, SYT12, NRG2, DGCR6L, UBE2G2, HJV, NSA2, ANO8, MED19, SLC5A11, ZNF556, NPEPL1, NHERF2, WNT2, S100A2, POLR2L, C14orf132, CES2, FAM120A, MEF2B, ZNF512,
KCNK12, KDM6B, DYNLT1, PEX5, SOBP, KCNIP3, SETDB1, TSPAN14, TERF2, DNAJC17, PDCD4, ASCC2, NOC3L, ARHGEF37, COL18A1, TADA2B, SGCB, MDK, MTMR2, CDKN2B, RBM25, C5orf63, GHRL, ME2, SF1,
NWD1, RAPGEFL1, TSN, CAPG, IRF2, ITPKA, NDUFC2-KCTD14, BTF3L4, HSPB1, ALS2, PHB1, ST6GAL2, CABLES1, COA4, PAFAH1B3, TWNK, ANKRD10, NBEA, TMEM184A, GPR63, ANKS4B, TRIM5, KLF4, NT5E, PLA2G12A,
PARP16, ASS1, TSC1, DNAAF1, TMEM41A, MANF, MACF1, GABARAPL2, ATAD2B, SLC38A7, SMARCAD1, TLCD3B, FHOD3, UTP23, SLCO4A1, AKTIP, COMMD4, DNAJC1, SRRM1, LTBP4, LMNB2, CPSF6, ZNF511-PRAP1, MRPL13, UNC45A,
ANKRD36, DTWD2, AMMECR1, ZKSCAN1, PRDM1, MLXIP, CYRIB, CALHM3, ANKRD28, CATSPER1, MED27, CALHM5, HTRA2, LAGE3, PLEKHA7, BRSK2, ITGA2, C15orf62, MYPOP, RFESD, ATP2C1, WWP2, TMEM205, ABCE1, SLC2A1,
PABPC1, BRF1, ODF2, SLC26A1, AAK1, SEC22C, NKAPD1, IQCH, CUL9, BRD3OS, PIP5K1C, CNKSR3, LMNTD2, SIRT6, ST3GAL6, RMDN1, ZNF396, MMUT, NIPSNAP1, E4F1, ATXN2L, WAC, IDNK, ALG6, SLC25A12,
SHLD1, PHACTR2, ZNF70, MX2, EDIL3, FUT5, TRAPPC2, RPN1, GPRIN3, GGA2, ETFDH, DGKA, VMP1, DBNL, SDHB, NDUFA5, PDK4, BAG6, RTEL1, KLHL30, FBL, SLC25A45, WDR20, COQ3, RNF14,
MCM5, SLC27A6, PPIG, PAG1, ADPRH, POLG2, MFGE8, CTDSP1, ADPRHL1, ITGBL1, ANTXR2, PHC3, TRMT2B, PSMD4, CCDC34, PRDM4, ANKRD7, CACNB1, ABCF2, RPF1, FOXP2, UCK1, ELF1, SOX6, DUSP13B,
TEAD4, ARHGEF40, CCT6B, MNX1, ABCG2, PLCG1, GPHA2, MAK16, ACTR1B, URGCP-MRPS24, PSMB7, HSD17B14, GPR158, GTF3C4, MED10, RND2, ZNF493, HCST, ZNF608, GID8, ACRBP, TNIP2, MTHFS, CCDC51, SUN2,
VAV1, ZNF367, COMMD1, ZFX, DHX57, PRPF19, FAM20C, ZP3, NRBF2, WEE1, CPTP, USP47, RASIP1, GDPD3, TTC6, RNF214, STIL, ANXA7, CEACAM5, CRELD1, NOL4, TAB1, CLCC1, TRAF2, CEP128,
EPB41L4B, DLEU1, RADX, DENND10, SAMD8, NCLN, CACUL1, MXRA8, COX10, HSPB8, PDE6D, DPP8, IL15, CHLSN, CLXN, FAM234A, BRI3BP, CCL20, TIMCC, RTCA, VEGFB, RUNX1, CAPN14, ST6GALNAC6, ZNF516,
ZNF709, HBEGF, QTMAN, ZNF665, SLC8A2, KLHL27, VLDLR, RASA1, SMIM31, CRTC1, PDSS2, H2BC5, SLC39A11, LPAR5, KCNS2, PRPF3, ZPLD1, ZFAND1, GSAP, NUP155, ZNF324, CDH26, SLC11A2, RTN4RL2, NOAZFP,
RNF130, MCM4, ICE2, COQ8B, TCF3, UBTD2, PEX7, NTSR1, RNF220, ANP32E, CIRBP, ZBTB35, UGDH, RAB33A, TNFRSF10A, PITPNM1, SP1, PRKD3, SEC22A, TEKT2, OPA1, YAE1, FBXO36, UFC1, NGRN,
LRWD1, ARL4D, NEK3, H2AC12, MAPKAPK5, CAPN15, PAIP2, ZNF619, GCA, SYTL4, NOMO1, ORC3, YDJC, SEM1, RPS3A, RB1, NRM, SMDT1, ZC3H11D, ARMCX1, ZNF236, TMEM123, ACTMAP, UGCG, PSMD10,
SFN, HDIP1, NDUFAF1, RABIF, ZNF584, NIT1, IKBKG, TGFB1, LYSMD3, NXN, ZSCAN21, EIF4G2, UROS, FURIN, PACS2, ATP6V1G2, MMRN2, ROBO3, ACOT13, MAP6D1, SCGN, PPP4R2, TMEM39B, HTR1D, CAMSAP2,
AHR, EIF6, DRC8, TGFA, SNRPA1, PAXX, NPM1, PRAG1, VPS39, C6orf132, IER3IP1, DONSON, MKX, D2HGDH, ADAMTS3, BCL2L2, MEAK7, MED28, FYCO1, SPATA4, PEX11B, ADAM10, RDH14, NUB1, DCUN1D1,
FASTKD3, TEAD2, ACTR8, C12orf60, WDR6, TMEM70, CXXC4, PTPN14, MAIP1, PPP1R14B, TNRC6B, LEPROTL1, ZNF74, THRAP3, BLZF1, MAT1A, HSPBP1, PANX1, EPB41L4A, ELOVL5, KPNA2, NDUFAF7, YTHDF3, TOX4, PTMA,
ASAP1, AGRN, GPX4, CMC4, H2AC6, FBXL16, CIPC, METAP1D, MOB3A, BATF2, ARAP3, ARSJ, PTK2B, AMOT, OGFOD2, VAMP2, CCNY, TRMT11, ADAMTS1, GEMIN2, RIPK4, TWF1, ZNF609, TMEM18, AP3B2,
KAZN, PIGA, RPL15, KATNIP, ING2, ZNF394, FLT3LG, DENR, MICB, IRGQ, BPIFB1, RDH11, MPHOSPH10, MZT1, ESYT1, FAH, TAF1B, NIPA2, WAS, AIP, NUP98, RFC1, OTUD3, NIPSNAP3B, RSL24D1,
QDPR, ZNF558, CORO7-PAM16, GDPGP1, TCAF1, CALR3, SAMM50, MGMT, MYO6, CSF3, SLC17A7, CLTCL1, CLP1, CDCA3, POLR3F, BAHCC1, CYP2C18, FBXL12, TOR3A, ANKZF1, PSMB5, NOL4L, NFE2L2, RAD23B, MFN1,
UQCRFS1, KDM4C, UBE2F-SCLY, TMED3, MAP3K1, ZFPM2, UBXN6, CKLF, DHDH, ACOX1, ABCB6, PCED1A, E2F1, KCNJ4, NGFR, ZNF707, TPPP3, EXOC8, CATIP, CHCHD10, MTA2, HSPD1, CCNI, AGPAT5, CDC42BPB,
RIOK1, LLPH, PKM, MITF, CLCN6, BSCL2, STAU2, TTLL9, SCNN1D, APP, TMEM198, DNAAF6, TTC39C, ECE1, PRMT2IP, GOT2, SNRNP200, VPS37A, AFTPH, RCBTB1, LSG1, RAC2, IRF1, PPP1R14C, MTM1,
ALG3, TMEM154, RNF187, ZSCAN29, ZNF184, SMIM15, POLR1B, TMEM161A, NRSN2, SLC7A5, CENATAC, XPC, NRBP2, MED24, CHSY1, ALDH1L2, PTER, C8orf82, LACTB, HTT, TNS4, GEMIN4, SOX9, GDPD5, RHEBL1,
CTSA, TRMT61B, R3HDM2, SMLR1, YWHAQ, VNN3P, RPEL1, POFUT4, ZDHHC8, ZNF219, CARTPT, WDR45B, SPG21, OTX1, SUV39H1, METTL21A, C19orf33, TEN1, NDUFB6, KRTAP4-6, KRTCAP2, GLDC, CDC42SE2, WDR4, CCDC146,
UQCC3, DHDDS, CENPA, AGFG2, CCDC126, FAM135B, GBP6, MAB21L3, FBXO24, STIMATE, XRCC6, NAGK, CEP164, UPK2, RNASEL, CD79A, FAM149B1, TTC23, SMPD4, ATXN3, PCCA, FOXO6, CREB3L1, GSK3A, GNG3,
TTC9C, MINDY2, H1-5, ROR1, SLC29A1, RPA2, MSX2, CYB5D2, PTRH1, NYAP1, ITGB1, APC, C21orf58, PFAS, ZNF45, FTSJ3, CFAP210, GPATCH8, THAP1, DNAAF10, TEF, PAPLN, PRKD1, RBM47, MYL12A,
RPL32, TSC22D1, CHP1, ZNF550, ARPIN, ICAM4, SURF1, ZNF101, CUTA, FIG4, DIABLO, GHDC, ULK4, WASHC5, MMP15, NAA10, RTL8B, ZNF175, DMRT2, UGT8, TMEM14C, LHX6, SLC25A27, LHX9, FBXL15,
SELPLG, CLPTM1, AP1M1, ACTR10, CHMP1A, TFB1M, TP53, STIP1, DOCK4, H1-0, DDX20, AFG2B, HEXIM1, ALG13, OASL, SULT2A1, TFIP11, HOXA1, TYSND1, DENND4B, C4orf46, SNRPF, GJB5, BIRC6, RNFT1,
TSLIG3B, CAND1, SNX16, NUDT9, SMG1, ABCC4, TMEM33, P2RY1, ATP8A1, DNAJC10, PSAPL1, PPP2R1A, MBNL2, RPS10, SMAD5, TUSC1, IDS, WWC2, PLA2G4B, TMLHE, SF3B3, ZNF655, DRG2, NFKB1, RPA1,
BTBD16, SPESP1, DLGAP4, MDM2, PDCD6IP, PIP4P1, ELL2, ENO2, WASHC2C, ERCC4, CHEK1, DR1, ISG20L2, CRYZL1, THAP10, KCNG3, MORC3, ZYX, BMF, ARHGAP32, TSPAN12, H2AX, ADAP1, IRF6, TSPAN1,
METRN, TMUB2, ELOC, RAP1A, ZBED4, IDH2, TXNDC15, STON2, LAMA1, TYW5, ZNF143, MAP3K7, LRBA, MPRIP, ANKRD13C-DT, MRPS6, AKR7A3, DNAJC4, ZNF100, TLR5, ZNF461, LZIC, ZNF625, RRBP1, ORC6,
TRABD, THG1L, QSOX2, STX4, GRPR, KEAP1, ZNF253, SGK2, PDLIM7, ST7L, ARMC3, TMEM217, DMWD, ARL9, TRAJ59, GLO1, ECHDC2, BCKDHA, TRAF4, ANKAR, ITGB3BP, SIX2, FOLR3, EAPP, NLGN2,
NRP2, NABP1, N4BP2L1, MAN1C1, ASPM, TOR1A, GRAMD4, ACSS3, SLC34A1, RHOG, GPAT3, CST5, MTFMT, UBQLN1, SYT14, NECAP1, NAP1L1, EFCAB7, ZNF354A, TRAK2, P2RX6, ZNF721, SNAP47, TRIM24, SUSD4,
RPL36A-HNRNPH2, NBL1, TMBIM6, DDX60, LIPT2, RASSF3, DCP1A, ATP6V0D1, NEK6, SLC25A17, FEM1A, TICAM2, ONECUT2, FBXO32, IFRD1, KRIT1, UBR5, RNF17, STAT5B, PCNA, VPS36, SNX1, F11, NRDC, B3GNT3,
KCTD8, CHRAC1, CSNK2B, TMEM259, EMC6, SELENBP1, TRIQK, TUBGCP6, TMEM97, CCDC102A, CACNA1S, TMEM59, TNFRSF25, FBXO30, OXCT1, NEMP1, ATG101, BROX, LONRF3, DSE, ANAPC16, WDR83, CCN5, KCTD12, THEM6,
ACOX3, S100A14, UVRAG, GPR149, KATNAL2, ZNF487, SMIM1, GK5, PTGES, HNRNPM, ZNF12, NXPH1, RABL2A, NMNAT3, CYP39A1, STX7, ABI1, TVP23C, NDUFS1, C1QTNF6, ADAM17, ZDHHC9, TMEM135, RFWD3, RHOF,
ZNF177, KDM3B, NFS1, EEF1B2, RNF217, IRS1, GCC2, RPP25, TFPI, BCL2L12, CLHC1, MTIF3, CWC27, PEBP4, TMEM242, ZFP14, TMEM52, IL7, INSR, SLC22A4, MRPL22, MTF1, METTL5, CNTRL, SLC7A11,
LAMTOR3, CASP8, DLEC1, ANKRD36C, EZR, TAFA4, WDHD1, UFSP2, MYCBPAP, CKAP2, SRRM2, CASKIN1, BBOF1, MISFA, NFIC, RAP2A, VAMP8, AP3S2, ASNS, PDCL, HCFC2, ZNF630, TDP2, AMN1, NCK2,
GABPB2, RELB, COA7, KIF2A, SSBP1, PNPLA2, FOXP1, UQCRQ, CMBL, UBE2D1, MOCS1, AACS, TMEM184B, EZH2, BASP1, RFLNA, CLMN, POMZP3, CRHR1, PRPF18, ACBD6, SMTN, CHID1, MCRS1, WDR38,
SAMD11, ZNG1B, ZNF623, MMAB, NEU1, TOM1L2, ALKBH4, SEC31A, ZDHHC14, IL17RE, RNF207, SMO, LRRC47, EXOSC6, SLC12A5, GPNMB, RWDD4, ARHGAP21, RPL23, TMEM223, PDP2, MRPS18B, RAB1A, SSH3, PITPNA,
EEA1, TUBB, TICRR, PSMA5, PRRT1, SOCS6, NCKIPSD, ADPRS, TBX10, ZBTB26, SSX2IP, EP400P1, COL4A1, FDX1, ABCA5, EFNA4, POLA2, DCLRE1B, DDX28, TRBJ2-7, SLC2A6, RSPRY1, DGUOK, NR2F6, RAPGEF1,
SLC35B2, AIFM1, SLC1A4, USP5, INTS3, DLX1, ARHGEF2, TENT5D, ZNF783, MYO10, INTS11, PTPDC1, AGK, FDFT1, NUP107, ZNF579, CMC1, ANP32B, ABHD13, MTMR12, PLEKHG4B, IGDCC4, MACROH2A2, RNF149, MAST2,
PCSK9, PPP6R2, MRPS2, LFNG, WASL, DNAJC19, NUDT1, SPACA9, VIRMA, TRABD2A, DUSP1, ZNF226, MRPS14, TSPAN3, PHACTR4, UAP1, CDKN2AIP, SALL2, BCL2L1, DSG2, EHBP1L1, ZNF860, EEF1AKMT4, PHF3, ZNF527,
LSAMP, HES4, ZFP41, SSC4D, HOPX, GTF2H2C, VSIR, AFP, DHFR2, MYBL2, MAPK14, RHOC, KLHDC4, SEPSECS, ZNF321P, GOLM1, DOT1L, GNAS, USP8, FGFRL1, MMP10, DEGS1, UXT, ACBD3, SUV39H2,
STRADB, SBNO1, ARRDC4, COX15, RNPEP, RTL8A, JMY, RASAL2, CXXC1, TMCC2, KBTBD8, CTDSP2, MARCHF8, CA8, KDSR, THAP8, TMEM187, TOP3A, PRMT7, TDRD10, ANKRD35, FNDC3A, PLCB4, SH3RF2, IFNGR2,
PBX4, SHQ1, PMVK, POP4, TNKS, NOL6, SRSF2, PPHLN1, IL10RB, RGS3, BCR, ADAM19, BPIFB2, UBAP2L, FZD2, GGNBP2, USP54, CHD2, PRRT1B, AGBL2, AAGAB, MFN2, BET1, DTX3L, CRYBG3,
ZSCAN25, MYOM1, CEP20, UBE2L5, PCGF3, SAXO2, TLE2, GBA1, ZNF230, TRIM9, CLNK, PIGW, DDX39A, MT-CO2, ACSF3, ECSIT, CDC26, ANK2, ABCB9, MYL9, USP20, SOHLH2, YARS2, MAP3K14, VPS29,
NUP160, MYO1C, FAM171A2, ST20, MRTFA, PNPLA4, HTD2, STAP2, ZBTB38, CRK, APPL1, CCDC15, POLR3GL, LYPLAL1, GARIN2, OMG, MYO1B, LMAN1L, WDR5B, MDH2, PUSL1, B3GALT6, ZNF654, NUP85, ELFN2,
SLC35C1, ZBED6, APOA1, LIPH, ZNF639, ZNF334, TMEM260, HMBOX1, GALM, PRKAA2, LMBRD1, GPATCH4, VCPKMT, CNPPD1, SLC8B1, SHPRH, IMMP2L, RPS6, HSPA5, TAF9, SNAPC5, TMEM116, POU2F1, LCA5L, UTP18,
TACC1, HOMER3, CNPY4, TSPAN17, ABTB1, HMG20A, PSMG2, FEN1, FAM227A, SYNJ2BP-COX16, SLC25A13, CANT1, NEK4, EFHC1, MID2, ZNF696, DCP1B, ZNF232, PPP2R3B, ARL13B, WDR18, FRMPD2, NFATC4, FOXA1, GRM8,
OSBP2, C1orf50, METTL26, ADCY9, ZNF83, ANO3, NR1D1, OGFR, LIN7C, TRIP11, ENTPD5, PNPLA7, ITGAE, ZNF800, CDR2, STRAP, GFPT2, ST7, NUDT4, FOXN2, FAM131A, YIPF4, BLOC1S2, RPS6KB1, TPGS2,
MATN2, MTG1, CDC14B, FAAP20, VWA5B1, PER3, METTL25, NBEAL1, RIT1, DPYSL4, PRICKLE3, SOX21, CHD6, NAA80, GJB3, BTK, NELFCD, DNAH11, HSPBAP1, SLC49A4, MAP4K1, PSMC3IP, SYTL2, COQ5, CCDC148,
ZNF559, SLC19A3, WIPF1, NKPD1, CCDC138, SHB, USO1, NFATC2IP, NSUN7, HDHD5, DAB1, TTC5, HMGXB4, CCDC183, SNX30, NEGR1, ABHD17C, TTC17, MAPRE1, BICD2, TNFSF10, USP39, AKR1D1, RASD1, CACNB3,
WDR54, CHTF18, EXOSC9, XDH, MEIS1, FAM111B, WDR47, NOP9, ZNF114, MTRFR, YWHAE, HAP1, CRIM1, TMPRSS13, DDX56, EMC7, RALGAPA1, STMP1, HES6, PDE5A, PRCC, YBX2, EPG5, CFAP20, UBIAD1,
CCDC117, NAIF1, TMEM120B, AUNIP, MAP3K5, STAG2, MRPS16, NOS3, PIM3, ZNF670-ZNF695, UBE2D2, CYB5B, KAT5, SH2D5, PTGER3, CLTA, ZCCHC7, THSD4, EAF1, CLIP4, RPP25L, APTX, UBXN2B, CFAP298-TCP10L, SLC4A8,
AATF, ACYP2, DNAJB9, P2RY2, RP9, RALB, TMEM164, CP, POLE4, SFXN1, AMN, ADAM28, SUB1, CXorf58, TRIM13, MIMS1, CAMLG, NAPA, ADH6, RAD51AP1, PLAU, H2AC11, ARSB, OTUD1, CDAN1,
EFHD2, IFI35, LDAF1, ZNF678, RPS25, C4orf51, TBL2, TCAIM, CCDC6, H2AJ, POLR1A, PXMP2, FGGY, ULBP1, DSTN, ZNF782, RPL39L, HECTD1, PLPP5, HSPA1A, RPUSD4, R3HDM1, DLL3, TRAP1, HS3ST2,
PRDX1, SP9, STBD1, PCNX1, SAP30L, MED13, SART1, PGM2, KDM1A, MBIP, NEUROD4, PDHA1, TRIM59, SKP1, TGM2, MSMO1, FASLG, CSTF2T, LIMD1, PTGER2, BIN1, ATP10A, UTP14A, LONP2, PDZD8,
PTPRJ, RCSD1, ACSS2, WNK2, ACAT2, SUGP1, ZCCHC10, ZNF879, GOLGA8A, GTF2F1, LYPLA2, NUF2, TRIM47, VPS37B, RESP18, ACCS, SQSTM1, BOK, RHBDD3, AQP7, DISP3, CALM3, RRP15, TDRD3, OGA,
ZNF507, KCTD2, DIP2A, NOP14, ZNF19, PNPO, MT-ND2, MCU, TULP3, CMTM3, IFRD2, FAM20A, IGLV1-47, ARID2, HBP1, GINS3, ANLN, PSMD14, RAB36, POGLUT2, DVL2, ADAT1, RAN, BAG4, SMIM12,
ZYG11B, PLPP6, TULP2, B3GNT8, TAP1, RNF139, NDUFAF5, SLC12A1, PELO, RSPH9, E2F4, RRM2B, RAB27A, COG5, CDC42EP4, TBC1D20, PRICKLE4, PRKAB2, POLQ, S100P, CA12, REEP6, RHPN2, CNR1, LTAP1,
MNAT1, CHRNB4, ZNF410, EIF4H, ANKRD40, BAIAP3, YIPF2, ABITRAM, MTUS1, MACROD2, IL5, C1orf53, TBC1D2B, SLC10A7, MIB2, KIAA1191, DDX39B, BICD1, CRIPT, GALNT7, HABP2, ZNF784, PARN, DNAI7, MCM8,
ATP5PB, LRP10, MBD5, SEPTIN2, ACAD11, TIMM23, TOMM7, FAM174A, ZNF501, ERICH1, ANKIB1, HSD17B2, CCNJ, ENO1, DPYSL3, EIPR1, ANAPC4, RBBP5, WDTC1, CAMSAP1, MAP3K4, S100A4, CKAP2L, GPRIN2, SLC22A5,
ESF1, SENP2, TSPO, FAT4, TBCK, AHCYL1, GOLT1A, TCN1, DNAJC22, CNOT8, SDK2, TRBJ2-6, NUP43, ARL14, CAPN8, CTH, UBFD1, KLHDC8B, MUC12, NIPBL, SYTL3, CTXN2, BRD9, RIMOC1, ZBTB48,
GLRA1, ELK4, NUDCD1, GEM, ARHGAP45, PPFIA1, SLC30A6, PPP3R1, CRACR2B, UBXN7, MZT2A, GIGYF2, GLIPR2, PLA2G15, BLVRB, CPE, TBCA, ARHGEF7, ZNF567, KCTD9, RFC3, ITGAL, DUT, RAB2B, ZDHHC5,
M6PR, SCN3B, PDE3B, TIMM22, GLUL, ACADM, RHOQ, GUCY1A1, NR2C1, FGF21, FUCA1, RPL10, NDRG1, ZNF134, KCNQ4, MAP3K10, ATOH1, TMEM192, FBXO8, MFNG, PPM1B, SH3BGRL, ZNF846, PHPT1, WDR1,
CERS4, KDF1, EML3, EMC3, POLR3A, RAB5C, ZKSCAN5, PRLHR, TYW1, MIB1, GOLM2, EXOC5, KRT6A, NUDT19, SIRT7, GPI, EMSY, CRACR2A, TRPT1, MTMR4, KDM1B, STK11, MAMDC4, TAF11, DTNB,
BCAR1, SLFN12, ZSCAN26, AP2S1, ALDH16A1, THOC6, TMED5, TLN1, UHRF1, DUSP28, FAR1, TM6SF1, PLEKHG4, APLP2, SLC35F2, OCEL1, C6orf120, ZNF776, PNCK, RNF128, C10orf143, TTC13, RPS13, BRCA2, PCIF1,
F3, AGBL5, HES1, ZNF718, FAM187A, MAPK10, DDX59, VWA5B2, TM4SF5, TAFA5, ZNF701, C8orf76, AKAP9, MLEC, BUD23, ARID3A, LCP2, TNPO3, NADSYN1, WIZ, LSM8, CDC50A, TRBJ2-5, ARF5, HDAC9,
RXFP3, TRIB2, TMOD3, COPS8, CAMK2G, SNRPC, DESI2, ATOSA, CCNE2, HSD11B1, BCAS3, ARSG, LRRC75B, SERPINF2, INO80B, TMEM134, PLEKHH2, BDKRB2, ZNF395, STX6, NGDN, PRR34, ANKRD13D, DCAF17, ERBB3,
RGN, FZR1, IGFBP1, TMEM161B, HIPK2, HEXB, CLCN3, SLC25A19, SMARCA2, CABIN1, UQCC4, PPP1R3C, SLC16A4, GMDS, TGFBI, HIC1, ZFP36, GSTM4, COG7, ZNG1E, MANBA, TRIOBP, EIF1, NRF1, NAA40,
TRIM27, PRDM8, WFDC2, RALGAPB, DMAC2L, RNF138, AFG2A, MAN2C1, LRRC40, TAX1BP3, ZMYND8, HRH3, SCOC, MGAT2, SPAG8, RFX7, HERPUD1, KPNA1, KLHDC10, LSM12, C1GALT1C1L, HNRNPA1, ATF4, MEN1, EFHB,
CAP1, BRAF, FBLL1, SNED1, KRT15, DNAH2, ZNF227, FAM234B, WBP2, TYW3, RUBCN, GSE1, TCEAL1, RGS9, THOC1, AP1G2, DNMT3B, MT1E, USH1G, AGT, GNL3, TRIAP1, CALB1, TMC8, P4HB,
EFR3A, NTN4, BMP3, ADORA1, RIMKLB, HNF1B, FAM117A, FAAP100, DSC2, POM121, PIM2, ECI1, PGAP4, CAPZA1, PBK, SC5D, GARRE1, ST6GALNAC2, FSAF1, H1-2, MOSPD1, CYP3A4, FKBPL, PUM1, MDGA1,
PSMG1, ETHE1, PARD6A, IFITM2, DNAJB14, SLC25A48, CRIPTO, SPAG5, STK17B, DPAGT1, MIA3, SIDT2, GOLGA7, UTS2B, BCL2L13, ATP6V1D, OGDH, POFUT3, CBX7, GGH, PPP1R1C, THBS4, SETD6, SLC25A40, GSDMD,
ERMAP, ITGAV, PGRMC2, SMC3, CCDC59, PRUNE1, LRR1, EIF2B4, MYBPH, ATP5F1D, MICU1, C6orf141, ABL2, ACOT9, TMEM267, PCGF6, FBXW9, SRP72, AP5Z1, KIAA0040, FAM50A, TOR1AIP2, MICAL3, FHDC1, COPB1,
MBTPS2, TPX2, MYL11, STK35, MYOM3, SLC37A3, XRCC4, SLC46A3, NSMCE4A, NXT2, LYSMD2, CCDC92, NPAS2, CCDC149, SLC25A32, NBPF9, TONSL, EPS8L3, SH2D4A, GPRC5B, COX7C, WASF2, RGS5, SEMA6C, ENTPD4,
CYP2U1, ACO2, ADCY7, MOAP1, ALOX5AP, SCAMP4, SENP5, HPD, ATG7, SNAP29, DEPP1, PTGR3, PIGBOS1, SYTL1, HMGCR, PRRC2C, CACNA1F, UTP6, DYNLRB2, ALDOC, GRAMD2B, MAML3, UBE2F, MAMSTR, VAV2,
MICAL1, NDUFB11, CLN8, PARD3B, ERLEC1, DNAJC25, DEPDC4, NUDT21, GAMT, C17orf113, GFOD1, MRPL39, TERF2IP, AP1S2, RABGGTA, TINAG, WDR87, MYLIP, ANKRD13A, KANSL1L, TCF4, CCT4, PACSIN2, ATP10D, MYLK3,
KXD1, IL27RA, TMEM219, LTO1, CDV3, SNX13, LIPA, MRPS7, STARD3, VASN, HNRNPF, DIO1, ZBTB41, MRPL34, ACER3, TP53I3, HIPK1, ARL5B, ZNF383, DBN1, CFP, MEIS2, DDRGK1, TSPO2, HGH1,
ANO1, BUB3, CDIN1, ELOVL7, RSF1, SNX11, METTL9, NICOL1, MAP6, CAB39L, SURF6, KMT2B, CSF2, DOLPP1, CSNK1G3, HDAC10, POC1B-GALNT4, TJP3, GNAI1, PDCD1, PRR14L, FAM76A, ZBTB6, PAPOLA, RGS14,
CFAP45, ADAT2, IFT172, PRKCZ, DIP2C-AS1, MRPL24, MREG, UBALD1, ANKRD16, TIGD3, CTNNAL1, HMGN4, ZNF788P, IARS2, DENND5A, LOC730098, IFT70A, TLCD2, ABHD17A, PARP3, ICAM5, TM2D1, CDH2, MRPS10, KLC1,
FZD10, VPS53, MAPK3, ANAPC15, NR1D2, CCSAP, SNRPG, RPLP2, PBX3, ERP44, RPL18, POU4F1, UPP2, POC1B, ABI2, FAM9B, SLC38A6, PARP4, ZFYVE19, HUWE1, PIP5K1B, USP11, HSPA9, NEDD8, SHF,
SEMA3B, CPS1, ZNF781, SYPL2, NTMT1, ZNF652, ZBED8, SOWAHD, ILK, GAB2, DENND3, PSMB6, SDC2, C1orf174, CDC27, SACK1E, NR2C2, EPS15, TTLL13, ACTR6, FMC1, GAS2L3, ZNF514, RTN2, SIX4,
NFATC2, CCDC88C, CEP85, SP7, CFB, PHIP, WDR59, MARCKSL1, PRKG2, SPRY1, ALKAL1, VEPH1, ARHGAP5, CLEC16A, KLHL5, IPO8, TMEM185B, GTF3C1, UTP25, LCN15, OGDHL, NMRAL1, MRPL35, SERPINA7, ENC1,
MED1, SEC16B, MED25, ZFYVE27, ZNF251, XPNPEP3, C21orf91, ARID4B, TIMM10, SMG8, TBC1D10B, ARPP19, TBC1D2, PSMC6, TRIM21, BMP2K, KCNS1, ZC3H12C, AGTPBP1, PTCD1, HPS3, LGALS9, ZNF214, ONECUT1, LSM5,
EML2, UBXN10, ANXA4, ATP6V1A, RRP1B, NUDT18, ILRUN, USP16, FAM114A2, WDR13, ITGA1, TSLIG1, FAM89B, LMTK2, BEND3, NFKBID, SLC9A2, IPO13, AFMID, RIPK1, COA1, ARHGAP26, PER1, LMBRD2, FARSA,
PPP1R13L, RTP4, OTUB1, TMEM126A, GSTP1, PSMA7, STAG3, PLAA, XBP1, ARG2, CFAP410, ANKRD39, UNC13D, C16orf46, WSB2, PLAUR, EIF5A, FAM114A1, BBS1, DLX2, ZBTB47, STOML2, RAF1, GLRX, PRCP,
ERG28, ARID4A, ADH1C, ZNF316, ABHD17B, SEC61A2, SORBS1, LACC1, THRA, ZNF460, ZCCHC14, YJU2, KIAA1217, DNA2, MGAT5, FBXL3, PWWP2B, PRIM1, ITK, TEX261, ASAP3, CCDC3, PRSS16, SLC66A1, ZNF322,
MYNN, TIMELESS, PITPNM2, GCNT1, IL4I1, DDC, CEBPB, RPL29, FAM216A, SGMS1, RAPH1, CCDC175, ZNF239, ACOT7, KDELR3, ACTN1, ACAT1, USP18, AGPAT3, COPE, PAQR9, H2AZ2, EARS2, ZC4H2, TIPARP,
SELENOM, CPD, MGA, SNX33, SCN4B, OXSM, MED13L, CIP2A, CCZ1B, SMARCD1, CCDC152, TMEM258, ERI2, BIK, TMEM69, ENO4, PYY, PLCB3, GPR19, GOLGA3, SDC1, FAM168A, AQR, GALNT1, UBE2G1,
RAB3GAP1, DHRSX, MCM3AP, CD37, NR2E3, FAM78B, MYOF, LATS2, ODAPH, IMP3, CHD1, DDOST, HSPG2, RAP1B, ZHX1, TTC3, IQCK, NCR3LG1, ZNF772, LDB1, EEF1G, CBX6, ACADS, CIAO1, ARL3,
UBE2I, EGLN3, LRRC28, POLH, ABLIM3, SNX12, KLHL20, FZD7, SPRTN, SERPINB5, CEP170, HMGA1, ZNF503, COL7A1, NAV1, UGT2B7, ALDH1B1, RBP1, ZNF165, MXI1, DUSP3, FNTB, TRIM11, ATAD5, PFKFB4,
LAMB1, TMEM132A, PCDHB16, HESX1, TCIRG1, BORCS7-ASMT, GHITM, RHOBTB3, BCOR, PHB2, POLN, SLC35E3, ZNHIT3, SELENOK, LARS2, LIN52, POGZ, RPP30, NSD1, SIKE1, RANGRF, MAF1, NHLRC1, TSSC4, DAPK1,
LRATD2, NT5DC3, DTWD1, YIPF5, CPEB3, HDAC2, PCSK7, DNAJB12, PRPH, LYSET, RIMS2, MLX, AKIRIN1, FERRY3, EPB41L2, MAP2K7, SOX18, PHLPP1, DDN, SARAF, FAM156A, ARHGEF25, THAP9, LYRM1, ST3GAL3,
GRAMD1C, UTP3, MYO19, PINLYP, H2AZ1, RBM28, SIGLECL1, TRIM56, CCDC191, UFD1, CHAF1A, TCFL5, SIPA1L3, G3BP1, NCSTN, HSF2, PPP2R3A, ZNF76, TIGD2, SLC4A1AP, NVL, STK32B, NRL, MAZ, RPL39,
KLHL35, GALNT6, TUT7, TMEM53, TJAP1, RPL14, SKA3, CLNS1A, TIGD5, DDX54, PPP6R1, FHIT, SESTD1, ZNRF1, UBE2V1, TMEM71, DIPK1A, TTC28, BNIP3, TUBB3, HDHD2, USP2, CAMTA2, BMP4, COASY,
PIBF1, ABCB8, RACGAP1, ZFPM1, CEP76, CAPNS1, IL17RB, GNB4, SNX2, BCAS4, TEX19, DBNDD2, MCRIP2, SAP130, SLC29A3, GMFB, ZNF569, CIB2, COTL1, UBA6, ZBTB44, GPX1, UBLCP1, DERA, CDKL4,
ARRDC1, MIDN, ANKRD24, TXN2, NOVA1, ZNF852, GALNT14, PHGDH, ZNF585A, HEATR5B, UBE3D, TMEM266, DLX4, KCNJ2, B3GALNT2, CEP112, LTA4H, NHLRC3, EIF3E, MCIDAS, BCAT1, SEMA4C, PDZD9, TBC1D14, FCGRT,
POU2F3, ARFIP2, ZNF778, MACO1, SSPN, PKMYT1, PIK3R2, GZF1, SRA1, GPR137, YWHAH, GUCA2A, RHOD, NAB1, FGFR3, KICS2, RRP8, RASSF7, RMP64, ORC1, NUP153, MAP3K3, B4GALT7, DMPK, NKAP,
VPS4A, PARP9, MTSS2, ATP5F1A, ZNF589, RPRD1B, MPLKIP, ABHD4, PCYT1A, EXOG, TFCP2, TGIF2-RAB5IF, ATP1B3, PPP2CA, CDC42EP1, KBTBD3, MCF2L2, PDE6B, RBBP6, FUT1, ISG15, NHP2, GSTO1, UBE2Q2, MLF1,
RNF145, TIMP2, ZFYVE9, TUBGCP2, MBD6, FAM229B, RFX3, FBXL8, WFDC3, TPD52L2, TMEM177, HOXA9, PPEF1, COL4A5, STAMBPL1, CREB1, ABCF3, NTHL1, PDIK1L, FGF22, UBE2J2, SEC14L5, ARFGAP2, NOTUM, TIMM21,
SEC24C, ARL5A, FBXO11, ACOXL, USP25, TSC22D2, UBE3A, ZWINT, VWCE, MTERF2, XKR9, LY75, PMP22, HSBP1, SYT17, ZFP62, BTN3A3, MOSPD3, SLC67A2, TES, USP14, ZNF786, DUSP11, LINC02693, HOXA10,
COX11, VWA2, TSHR, GMPPB, MAEA, HEATR4, MSI2, NEURL3, SLC9D1, KPNA5, MRAS, TEX264, DYNLT2, POLR2G, ARSK, ANGPTL2, UBC, SLC51B, ING1, PSMD1, PRSS51, POLE2, TMEM150B, ZBTB17, NEK9,
ARV1, OLFML2B, ZDHHC6, ACTN3, ZNF329, TMEM102, SGTA, PRKCQ, MRPS5, CCDC69, DCAF15, TMEM107, COX6B1, SLC5A3, C1QTNF1, MACIR, BHLHE41, ATP13A4, ATP5F1E, MDN1, AKR1E2, AKIP1, SPHK2, FLNB, TZMP1,
SLC17A2, RAI1, COPRS, GPC4, ZNF189, ANKRD17, GPC2, TTYH2, MMP25, ZNF600, SPNS3, LRCH4, SH2D7, VEGFA, TRUB2, ZNF839, RBPJ, PMM2, PNRC1, SYNGR4, FKBP1B, DBF4B, TC2N, TJP1, STEAP4,
ZNF217, COL19A1, MAPK8, TNS3, ZNF212, ZCCHC9, HDAC4, LARP1, YLPM1, SMC4, MAGOHB, TMEM92, KCNH6, SH2D4B, CYP2J2, GTF2H1, KAT6B, FGFR4, PTPN23, IMPACT, EIF4ENIF1, PTP4A1, CCDC7, CORO2A, INTS5,
ZNF490, JADE1, RPS12, DST, MCRIP1, CIAO2A, PLS1, CDCA7L, LOXL3, BDP1, SOX30, ZNF564, HTR7, MED23, PREX1, MRPS35, MKNK1, RPL24, CAMKK1, HSPA8, INPP5K, CLIC3, CHAMP1, TRAPPC4, NUFIP2,
NUDT15, MYADM, FBXO2, ITGB8, DAXX, NDC1, SKA1, EIF5B, ZNF799, SFT2D2, DCAF13, PRPF8, SHARPIN, ABTB3, MOSMO, UTP4, HLA-F, GLS2, SLC2A4, GPX8, NPHP4, PREB, RTRAF, AGFG1, CFAP20DC,
NDUFC2, TMEM265, TMEM170B, CDKN2C, PPP6C, B4GALNT1, PPARD, ACSM3, PECR, AMBP, DDAH1, ACP1, EFCAB6, C1orf122, CHMP2A, C12orf42, AP1B1, SYNJ2, MFSD12, AP2M1, RAE1, KMT5B, GRIPAP1, ALDH9A1, TGOLN2,
DGCR8, ASTE1, HID1, COX7A2L, ADPRM, HINT1, UPP1, DHRS12, SZRD1, SURF2, ZMYND15, ADAM29, CDPF1, TRPC4AP, ABHD14A-ACY1, XRCC1, PRSS8, CPNE8, XPO5, ANKLE1, NPHP3, SDHAF2, HMMR, SRP54, RBM12B,
C8orf44, FRA10AC1, CCDC38, MYCBP2, HOXB6, ZNF670, KAT2B, ERBB4, HIVEP2, RTF2, NUBPL, FSTL3, ZKSCAN3, RBPMS, EEF1AKMT2, MAST1, SESN2, ZNF337, PTGER4, CASP10, MAGI1, RBM26, TOB1, CYP19A1, HIF1AN,
PAX8, CAGE1, HDAC7, SPICE1, CFAP43, DCLRE1C, SEPTIN1, CTNNBL1, MTHFD1, SLIT2, HSPA14, ZSCAN20, SH3TC1, MRPL36, ARHGEF39, CALML5, CTDSPL, ENKUR, FAM228B, ZNF277, WDR83OS, FOXJ1, HEATR5A, ADAR, ZW10,
MYORG, KANK4, ICA1, VPS35, PI4K2A, NOD1, HAUS7, CNGB3, PRR7, TCTN3, GADD45GIP1, ADAM12, KCTD7, ARFGEF2, TMEM144, SCGB2B2, ZNF281, YIF1B, RPL26, ARHGEF38, USP44, ZFC3H1, B9D2, MIA2, STXBP3,
PTHLH, CIMIP2C, UNC80, GNPDA2, MSH5, PPP2R5B, HIKESHI, OPTN, WASHC3, MAD1L1, TMEM203, CDK5RAP1, DNAJC14, RASSF1, E2F5, ITPKB, NUAK1, CFAP298, CENPF, LSM6, MKS1, GRHL1, ZNF699, TNNC2, ZNHIT1,
HNRNPD, FBXW2, ENPP5, VIPR1, ATP9A, QSER1, DNAH1, GTF2H5, TPPP, HS2ST1, TOP1MT, PLPP1, PCBD2, SANBR, KRT18, CLPP, NOTCH2NLA, PPM1G, VHL, NONO, TTC33, PLOD1, PPIL3, GALNT3, GTF3A,
TBCCD1, GALK1, PET100, TRAPPC6B, SZT2, TARBP2, AK4, SYCP2L, NAA25, RHOV, NSFL1C, KLHL3, LAMTOR5, KRABD3, PRIM2, SLC19A1, NCOA1, TNFSF12, MBD2, MDFI, FAM204A, AMPD3, IFT22, INTS14, RTBDN,
IBTK, PSMD13, KLHL28, IFI27L1, WDFY2, XRN2, MCM3, PTGES3L, ATP13A1, FANCI, SMIM13, PKN3, HYAL3, RCOR2, CBX5, RADIL, PDPK1, AOC2, FBXO4, ELF2, PBDC1, TTK, CMTR2, GOLGA1, PHF19,
GPN1, PHETA2, MTX3, QNG1, TRIM8, BCL10, NADK2, BMPR1A, SPATA33, DMAC2, IGFBP3, APAF1, MFSD11, ODAD1, DOCK5, PDS5A, ZNF467, ZC3H12A, GRHL2, MSX1, DNASE1L1, IGLV6-57, DPY19L4, LRRD1, CLASRP,
FDXACB1, OTULINL, SIRT4, TBC1D22B, MISP, SELENOS, VRTN, OLFM3, RLIM, ZNF18, STRIP2, TNRC6C, HIVEP1, SELENOF, DET1, BORCS5, TSTD1, CPOX, IGDCC3, SH3D19, ZNF583, PC, SSRP1, HERC2, AP1AR
